DNA-dependent protein kinase complex
Homo sapiens, Gene Ontology annotations

A protein complex that is involved in the repair of DNA double-strand breaks and, in mammals, V(D)J recombination events. It consists of the DNA-dependent protein kinase catalytic subunit (DNA-PKcs) and the DNA end-binding heterodimer Ku.

Identifier: GO:0070418
Synonyms: DNA-PK complex; DNA-PK-Ku antigen complex
Parent terms: is a nuclear protein-containing complex; is a serine/threonine protein kinase complex
Aspect: cellular component
Evidence codes: IDA direct assay; IEA electronic annotation; IPI physical interaction

Genes annotated directly (5):
- PRKDC (protein kinase, DNA-activated, catalytic subunit): part of, IPI PMID:28840859
- UVRAG (UV radiation resistance associated): colocalizes with, IDA PMID:22542840
- XRCC5 (X-ray repair cross complementing 5): part of, IPI PMID:28840859
- XRCC6 (X-ray repair cross complementing 6): part of, IPI PMID:28840859
- ZBTB7A (zinc finger and BTB domain containing 7A): colocalizes with, IEA
